# CDP phosphatase activity

Organism: Candida dubliniensis CD36
Source: Gene Ontology annotations
Aspect: molecular function
Evidence codes: IEA electronic annotation

Catalysis of the reaction: CDP + H2O = CMP + phosphate.

Genes annotated directly (1):
- CD36_45750 (apyrase): enables, IEA

Identifier: GO:0036384
Synonyms: CDPase activity; cytidine diphosphatase activity; cytidine-diphosphatase activity
Parent terms: is a nucleoside diphosphate phosphatase activity
